Organism: Aspergillus nidulans FGSC A4
Source: Gene Ontology annotations
Aspect: biological process
Evidence codes: IBA biological aspect of ancestor

Genes annotated directly: involved in, IBA (12):
- ANIA_00773 (ferric reductase family protein)
- ANIA_02934 (low-affinity Cu transporter)
- ANIA_03208 (ferric reductase family protein)
- ANIA_03209
- ANIA_03813 (high-affinity Cu transporter CTR3)
- ANIA_03837 (glycoside hydrolase family 32 protein)
- ANIA_04906 (ferric reductase family protein)
- ANIA_06400 (ferric reductase family protein)
- ANIA_07518 (ferredoxin reductase family protein)
- ANIA_07662 (protein freA)
- ANIA_07981 (NADPH oxidase family protein)
- ANIA_09023 (ferric reductase family protein)

GO term: copper ion import
The directed movement of copper ions into a cell or organelle.
Identifier: GO:0015677
Synonyms: copper ion uptake
Parent terms: is a copper ion transport
